# LTF

Organism: Homo sapiens
Source: Harmonizome dataset MotifMap Predicted Transcription Factor Targets
Set type: transcription factor
Association: target gene-transcription factor associations predicted using known transcription factor binding site motifs
Measurement: association by computational motif search

lactotransferrin. This gene is a member of the transferrin family of genes and its protein product is found in the secondary granules of neutrophils. The protein is a major iron-binding protein in milk and body secretions with an antimicrobial activity, making it an important component of the non-specific immune system. The protein demonstrates a broad spectrum of properties, including regulation of iron homeostasis, host defense against a broad range of microbial infections, anti-inflammatory activity, regulation of cellular growth and differentiation and protection against cancer development and metastasis. Antimicrobial, antiviral, antifungal and antiparasitic activity has been found for this protein and its peptides. Alternatively spliced transcript variants encoding different isoforms have been found for this gene. [provided by RefSeq, Sep 2014] (NCBI Entrez Gene Database, 4057)

Genes (437):
EFHC1, PCBP3, PRKG1-AS1, MIR4654, ABCA2, UNC5B-AS1, ALOX12P2, BOC, CNOT3, TPM1, ANKRD24, ARRB2, APLP2, CR1, PLEKHG7, IER3, RNF103, PDE4B, GJC2, FEZ1, CLVS1, RHOQ, CRYL1, CLPTM1, OSR1,
PRRG4, BANK1, ABCA1, IQGAP1, WIPF3, TMCO4, MFRP, OR10AD1, CFAP20DC, IL16, ARHGAP26, CRTC1, RNF157-AS1, CRCT1, RMND5B, MEIS2, SLC48A1, MIR4493, S100A14, BTNL2, CDH5, VWA5B2, SLC38A3, FAM131B, HEATR1,
TRIP4, CACNB2, LRP5, ADAR, LDB1, ENTPD5, RTP1, C8orf74, ENGASE, LSM12, LOXHD1, PHLDB1, ATP6V1C1, HNRNPM, SPRR1B, NRK, ZZEF1, DES, RADIL, FTO, MCTS1, TMPRSS6, BDH2, KBTBD12, PCTP,
MACIR, PPP1R9B, GAS1, AP2S1, ACSM2B, TIFAB, ARK2C, RPL11, LINC00954, LRRC37A2, SEMA3D, PSMB3, TMC6, TMEM63C, TMEM132A, FNDC10, RBFOX1, ZBTB9, CLCN5, IGF2R, RBSN, WNT10A, ATP6V1H, DPM2, P2RY6,
GBA1, DCC, KASH5, PPP1R7, NAA40, CAMP, LINC00642, MIR4302, KCNH2, CSNK1D, DOCK11, DIP2C, CLRN2, KCNE2, KRT20, ZNF804B, TCF7, EWSR1, CCDC88B, LEF1, EMC9, LINC00896, CAP1, IRAG1, FOXD2,
PGC, DLK1, SLC25A29, NSD1, DZIP1L, SLC25A47, TPP1, PDGFRA, NMNAT2, COL11A2, GLIPR1, HLF, CARD14, PTK2B, SPAG11B, WWOX, PHACTR3, ITGB6, CACNA1B, ATXN7, PNKD, L3MBTL1, RFC4, ERP29, RAPGEF4,
SGMS1, ZNF697, GRAMD1B, ELOB, OAZ2, ENO1, TBC1D7, MGAT5, FUT7, NR1H3, SEPTIN9, PLB1, HPS4, STRIP2, NPC1L1, NID2, MIR30E, PTPA, HLA-DPB2, TAF6, SUPT4H1, TRMT44, OR10V1, TNFRSF4, HCRT,
HTR3E, BCAP31, CCDC146, EFNA3, ALDH1L1-AS2, HOXD3, RELCH, PVALB, RIN2, SMO, LOC100506172, PPARGC1B, MIR5089, SLC6A7, TMEM184B, MYO9B, LMNA, TMEM87A, DPEP2, DESI1, MICAL2, NRGN, GIT1, ABHD12, PPWD1,
SMAD7, IL38, STYXL1, TCAP, PRRT3, LINC00251, FAM185A, ASB7, ASAP1, IMPG2, LHPP, FABP7, ARHGAP24, MYADML2, DNMT3B, GPR20, PMVK, AQP6, TBX22, ANO2, SLC35E1, DLGAP1, BACH1, LOC100506071, MIR365A,
ANTKMT, C2CD2, HOMER3, SGMS2, MIR206, EML1, KIAA0513, HS1BP3, PLXDC2, HIC2, LOC100130264, DNAJB1, CAMSAP3, LOC646938, SNORD93, FEV, MIR4743, LIFR, ACP6, CDC42EP1, PFKFB3, PPP3CA, ZMYND11, ATP6AP1, LINC00534,
PRRC2B, SEC61G, FBXO25, NR2F2-AS1, ALPK1, DOCK9, MFNG, AMBP, HDGFL2, CRB2, TNNT2, THAP2, KCNK1, PEX14, SLC17A9, SLC22A11, SPAG8, GRK6, TRIOBP, SERPINE2, MED15, EZH1, NPC1, DNM3, SEMA3B,
PROM2, GTSE1-DT, CABYR, ZNF250, TRPC4AP, DOC2A, SPAG11A, AGT, WDR36, DTNB, DHX30, IFNAR2, MAGEF1, CXCR6, ZNF518B, TENT4A, CCDC40, IL20, TRIM62, CACNA1C-AS4, DECR2, POR, PLA1A, NRP2, HLX,
RNF216-IT1, ALG6, ZNF436-AS1, INA, CDCA7L, PRDM6, LINC00222, WDR90, KANSL3, LOC100507577, TPCN2, DNAJC17, ACD, IFT38, SGPP2, TAPBPL, MIR4736, ECT2, PRUNE1, HDGFL1, SDK1, KCNH7, ZYG11A, DDX31, ALOXE3,
KCTD5, PIP5K1B, FLOT2, INTS7, MIR1908, GBA1LP, SIK2, OSGIN1, HSPBAP1, C10orf90, FAM193B, SLC2A11, MYO16-AS1, HCN1, GDF11, DCBLD1, TTC8, TNFRSF8, MYO7A, SPAG5, FKSG29, SPPL3, TMEM233, TMEM171, MDK,
SNN, INHBB, ADA, GPR61, CD300LF, PHOSPHO1, KIF9, TMEM117, EPHA6, AKIP1, HR, SDK2, GPBP1, DENND2D, SLCO1C1, GTF3C2, ANO1, GABBR1, PCDHGB3, SYNPO, RELT, ENPP1, MT-TA, GHR, ATP6V1B2,
BMP2, VMP1, NBEAL2, LOC729987, PPARG, PLEKHM3, MIR490, FOXE3, SERPINA12, BRF1, SNORD67, METTL8, MIR5004, MAP2K3, NR5A1, ANKRD11, CNTN4, NTM, C1orf159, SNORA68, EPHA8, DOK7, CFL1P1, ITGB4, FAM186B,
RGS1, BPIFB2, TMEM43, TCP10L3, RPIA, COBL, SCN8A, RXFP3, SLC25A1, EFHC2, CHDH, PHF8, SLC12A8, NOL12, PDIA2, UBE2W, EGR4, INSIG1, DMTN, EFNA4, SMTN, CCDC136, EPB41, CACNA2D2, CEP152,
MIR30C2, CD55, PPRC1, RALGPS1, MIOS, SOD3, WRAP73, OGA, TTN, SERINC2, NIPSNAP3A, ARPC5
